# tongue carcinoma

Organism: Xenopus laevis
Source: Alliance of Genome Resources disease annotations
Evidence codes: IEA electronic annotation

A tongue cancer that derives from epithelial cells that cover the surface of the tongue.

Associated genes (1):
- bub1b.L (BUB1B, mitotic checkpoint serine/threonine kinase L homeolog): marker via orthology, IEA based on BUB1B (Hsa)

Identifier: DOID:0080641
Parent terms: is a carcinoma; is a tongue cancer
